Gene set: KCNH7-AS1
Species: Homo sapiens
Database: Enrichr library lncHUB lncRNA Co-Expression
Set type: genes whose expression correlates most with the named gene across public RNA-seq samples
Resource: https://amp.pharm.mssm.edu/lnchub/

Genes (100):
OR10W1, OR51V1, CNKSR3, LRTM3, GUCY2C, ACRV1, ASCL1, OR12D3, CBLL2, QSER1, OR4D5, OR52B2, WASHC5, ELOA3P, ZIM3, ANKRD61, DPP10, FAT3, NOPCHAP1, ZNF286A, TAS2R39, MGAT4D, OCLM, OR6Q1, TEX47,
KIAA1328, PRAMEF18, STRIP1, OR2M7, OR4D9, ASAP1, SPIN4, RO60, OR8B4, STIM2, ONECUT2, CCDC144NL, BOLL, ADAM30, OR6Y1, TAS2R50, C20orf173, TREML2, KCNH7, OR6C75, BTBD3, PSKH2, LRATD2, TAS2R46, OR10G3,
XKR7, OR9Q1, OR1A1, OR6C65, LDHAL6A, CHD7, OR2B3, DEFB116, TAS2R20, TAS2R19, GARIN3, CATSPER4, PAPOLB, RAB39A, ZFHX4, OR10J5, TMPRSS12, ZNF519, H2BC14, OR4K5, OR8K1, TACR3, MTX3, KRTAP4-16, CIBAR1,
OR8B8, KIF2B, SGSM1, C10orf53, NYAP2, OR1N2, TAS2R31, OR1A2, HOOK3, RBM26, OR5AC2, RMDN1, CACNA1A, TEX50, TAS2R30, CCT8L2, GSTT4, SLC36A3, CCDC192, TERB1, IRS2, RALGAPA1, FSCB, OR4C5, TMPO
